Organism: Homo sapiens
Source: Harmonizome dataset GAD Gene-Disease Associations
Set type: disease
Association: gene-disease associations curated from genetic association studies
Measurement: genetic association by data aggregation from genome-wide association and other genetic association studies

Genes (15):
BCL2L1 PSEN2 BCL2 LRP1 ABCB1 DRD3 CASP7 DRD5 APOE NAT1 APBA1 IL6 CST3 CHAT BACE1

Gene set: alzheimer disease; alzheimer's disease; amnesia
disease cluster belonging to disease group neurological (Genetic Association Database)
